microRNA set: SPIB
Species: Homo sapiens
Database: miEAA, miRTarBase mature

microRNAs (89):
- hsa-miR-106a-5p
- hsa-miR-106b-5p
- hsa-miR-122-5p
- hsa-miR-1234-3p
- hsa-miR-1237-3p
- hsa-miR-1248
- hsa-miR-1281
- hsa-miR-141-5p
- hsa-miR-143-5p
- hsa-miR-150-5p
- hsa-miR-17-5p
- hsa-miR-186-3p
- hsa-miR-1915-3p
- hsa-miR-1976
- hsa-miR-204-5p
- hsa-miR-20a-5p
- hsa-miR-20b-5p
- hsa-miR-211-5p
- hsa-miR-27a-3p
- hsa-miR-27b-3p
- hsa-miR-302a-3p
- hsa-miR-302b-3p
- hsa-miR-302c-3p
- hsa-miR-302d-3p
- hsa-miR-302e
- hsa-miR-3135b
- hsa-miR-3192-5p
- hsa-miR-335-3p
- hsa-miR-3652
- hsa-miR-3664-5p
- hsa-miR-3689d
- hsa-miR-372-3p
- hsa-miR-373-3p
- hsa-miR-4279
- hsa-miR-4287
- hsa-miR-4430
- hsa-miR-4438
- hsa-miR-4485-5p
- hsa-miR-4639-3p
- hsa-miR-4685-3p
- hsa-miR-4695-3p
- hsa-miR-4722-3p
- hsa-miR-4726-3p
- hsa-miR-4768-5p
- hsa-miR-498-5p
- hsa-miR-4999-3p
- hsa-miR-504-3p
- hsa-miR-512-3p
- hsa-miR-513a-5p
- hsa-miR-5193
- hsa-miR-519d-3p
- hsa-miR-520a-3p
- hsa-miR-520b-3p
- hsa-miR-520c-3p
- hsa-miR-520d-3p
- hsa-miR-520e-3p
- hsa-miR-520g-3p
- hsa-miR-520h
- hsa-miR-526b-3p
- hsa-miR-562
- hsa-miR-564
- hsa-miR-5693
- hsa-miR-5697
- hsa-miR-5698
- hsa-miR-6499-3p
- hsa-miR-6504-3p
- hsa-miR-660-3p
- hsa-miR-6727-3p
- hsa-miR-6736-3p
- hsa-miR-6747-3p
- hsa-miR-6764-5p
- hsa-miR-6778-3p
- hsa-miR-6787-3p
- hsa-miR-6794-3p
- hsa-miR-6814-5p
- hsa-miR-6832-3p
- hsa-miR-6833-3p
- hsa-miR-6840-3p
- hsa-miR-6845-3p
- hsa-miR-6867-3p
- hsa-miR-6868-3p
- hsa-miR-6873-3p
- hsa-miR-7107-5p
- hsa-miR-7113-3p
- hsa-miR-7151-3p
- hsa-miR-7161-3p
- hsa-miR-891a-3p
- hsa-miR-93-5p
- hsa-miR-942-5p
